nuclear pore
Arabidopsis thaliana, Gene Ontology annotations

A protein complex providing a discrete opening in the nuclear envelope of a eukaryotic cell, where the inner and outer nuclear membranes are joined.

Identifier: GO:0005643
Synonyms: NPC; nuclear pore complex; nucleopore
Parent terms: is a nuclear protein-containing complex; part of nuclear envelope
Child terms with annotated genes: nuclear pore outer ring (7); nuclear pore inner ring (3); nuclear pore central transport channel (5); nuclear pore cytoplasmic filaments (4); nuclear pore nuclear basket (2)
Aspect: cellular component
Evidence codes: IBA biological aspect of ancestor; IDA direct assay; IEA electronic annotation; IPI physical interaction; ISS sequence or structural similarity

Genes annotated directly (10):
- AT1G07970 (cytochrome B561, amino-terminal protein): is active in, IPI with AT4G30840 PMID:39890949
- AT2G30050 (transducin family protein / WD-40 repeat family protein): part of, IDA PMID:21189294; IEA
- AT3G08030 (DNA-directed RNA polymerase subunit beta (Protein of unknown function, DUF642)): part of, IDA PMID:31284602
- CTEXP (kinase family with ARM repeat domain-containing protein): part of, IDA
- MOS7 (nuclear pore complex protein-like protein): part of, IDA PMID:19700630; IBA; IEA
- NUP1 (nuclear pore complex protein): part of, IDA PMID:21189294; IEA
- NUP155 (nucleoporin 155): part of, IEA; ISS PMID:12034489
- PSD (ARM repeat superfamily protein): part of, IDA; IBA
- SAR1: part of, IDA PMID:32685922; IBA; IEA
- SAR3 (SUPPRESSOR OF AUXIN RESISTANCE 3): part of, IDA PMID:31826964; IEA

Genes annotated directly: part of, IBA; IEA (6):
AT2G30060, AT3G56900, NUA, RAE1, RANBP1, SIRANBP

Genes annotated directly: part of, IEA (27):
AT1G10390 AT1G24310 AT1G59660 AT1G63540 AT1G73240 AT1G75340 AT2G05120 AT2G42320 AT3G01810 AT3G14120 AT3G16310 AT3G27100 AT3G57780 AT4G05523 AT4G11790 AT4G30840 AT4G32910 AT5G06930 AT5G43230 EMB2766 EMB3012 EMB3142 GLE1 LNO1 SEH1H
XPO1A XPO1B

Genes annotated directly: part of, IEA; IBA (5):
- AT2G41620 (Nucleoporin interacting component (Nup93/Nic96-like) family protein)
- AT1G52380 (NUP50 (Nucleoporin 50 kDa) protein)
- AT3G15970 (NUP50 (Nucleoporin 50 kDa) protein)
- AT3G57350 (Nucleoporin interacting component (Nup93/Nic96-like) family protein)
- AT4G37130 (hydroxyproline-rich glycoprotein family protein)

Genes annotated directly: part of, IBA (4):
- RAN-1 (RAS-related nuclear protein-1)
- RAN2 (RAS-related GTP-binding nuclear protein 2)
- RAN3 (RAN GTPase 3)
- RAN4 (ras-related nuclear protein 4)

Further genes annotated to more specific terms (4):
- AT3G01340 (Transducin/WD40 repeat-like superfamily protein)
- AT4G38760 (nucleoporin (DUF3414))
- NTF2A (nuclear transport factor 2A)
- NTF2B (nuclear transport factor 2B)
